COG7 (Saccharomyces cerevisiae): relations recorded in curated interaction databases

COG7 interacts with CCR4 (BioGRID) [PMID 29158339]; COG1 (IntAct/BioGRID) [PMID 15932880, 16429126, 16554755]; COG2 (IntAct/BioGRID) [PMID 11703943, 15932880, 16429126, 16554755, 18086915]; COG3 (IntAct/BioGRID) [PMID 15932880, 16429126, 16554755]; COG4 (IntAct/BioGRID) [PMID 15932880, 16429126, 16554755]; COG5 (IntAct/BioGRID) [PMID 15932880, 16429126, 16554755]; COG6 (IntAct/BioGRID) [PMID 15932880, 16429126, 16554755]; COG8 (IntAct/BioGRID) [PMID 11703943, 15932880, 16429126, 16554755]; NAB2 (BioGRID) [PMID 19840948]; NRP1 (IntAct) [PMID 16429126]; RCN1 (IntAct/BioGRID) [PMID 16554755]; SSA1 (IntAct) [PMID 19536198]; SSA2 (IntAct) [PMID 19536198].
COG7 is in a complex with COG1 (IntAct) [PMID 14681455, 16406524]; COG2 (IntAct) [PMID 14681455, 16406524]; COG3 (IntAct) [PMID 14681455, 16406524]; COG4 (IntAct) [PMID 14681455, 16406524]; COG5 (IntAct) [PMID 14681455, 16406524]; COG6 (IntAct) [PMID 14681455, 16406524]; COG8 (IntAct) [PMID 14681455, 16406524].